Gene list: nppb
Organism: Homo sapiens
Source: Harmonizome dataset GeneRIF Biological Term Annotations
Set type: biological term
Association: gene-biological term associations from literature-supported statements describing functions of genes
Measurement: association by literature curation
natriuretic peptide B. This gene is a member of the natriuretic peptide family and encodes a secreted protein which functions as a cardiac hormone. The protein undergoes two cleavage events, one within the cell and a second after secretion into the blood. The protein's biological actions include natriuresis, diuresis, vasorelaxation, inhibition of renin and aldosterone secretion, and a key role in cardiovascular homeostasis. A high concentration of this protein in the bloodstream is indicative of heart failure. The protein also acts as an antimicrobial peptide with antibacterial and antifungal activity. Mutations in this gene have been associated with postmenopausal osteoporosis. [provided by RefSeq, Nov 2014] (NCBI Entrez Gene Database, 4879)

Genes (3):
- ACAN (aggrecan)
- SHOX2 (SHOX homeobox 2)
- NPPB (natriuretic peptide B)
